Organism: Homo sapiens
Source: Enrichr library TISSUES Curated 2025
Set type: genes or proteins expressed in a tissue or cell type
Resource: https://tissues.jensenlab.org/Search

Genes (3088):
A2M, AADACL2, AADACL3, AARS1, ABCA12, ABCB7, ABCB8, ABCB9, ABCF3, ABCG2, ABHD10, ABHD13, ABHD14B, ABHD17C, ABHD2, ABI1, ABI2, ABI3, ABI3BP, ABR, ABRAXAS1, ABRAXAS2, ABTB2, ACADVL, ACAP2,
ACBD3, ACBD4, ACD, ACE, ACER2, ACER3, ACKR2, ACKR3, ACOT2, ACOT4, ACOT7, ACOT9, ACOX1, ACOXL, ACP3, ACP5, ACSL3, ACSL4, ACSS1, ACTG1, ACTL6A, ACTN1, ACTN4, ACTR1B, ACTR6,
ACVR1, ACVR1B, ACVRL1, ACYP1, ADA, ADAM10, ADAM12, ADAM15, ADAM9, ADAMTS18, ADAMTSL4, ADAR, ADCK1, ADCY4, ADCYAP1R1, ADD2, ADGRE1, ADGRE5, ADGRG1, ADGRG6, ADHFE1, ADI1, ADNP2, ADPRM, ADRA1D,
ADRB1, ADRB3, ADSS1, AFAP1L2, AFF1, AFF2, AFF4, AGAP1, AGFG1, AGFG2, AGO1, AGPAT5, AGTPBP1, AGTR1, AGTR2, AHCY, AHCYL1, AHNAK, AHR, AIF1L, AIMP2, AJUBA, AK2, AK3, AK6,
AK8, AKAP11, AKAP12, AKAP17A, AKAP8L, AKR1B1, AKR1B10, AKT2, AKTIP, ALAD, ALAS2, ALCAM, ALDH3B2, ALDH4A1, ALDH7A1, ALG13, ALG2, ALG3, ALG6, ALKBH4, ALKBH7, ALPG, ALPK1, ALPP, ALS2CL,
AMFR, AMMECR1, AMOT, AMOTL2, AMPD2, ANAPC1, ANAPC4, ANGPT2, ANGPTL1, ANGPTL4, ANKRD16, ANKRD17, ANKRD33, ANKRD44, ANKRD46, ANKRD9, ANO6, ANTXR1, ANTXR2, ANXA2, ANXA2R, ANXA4, ANXA5, ANXA8L1, AOC1,
AOC3, AP1M2, AP1S1, AP2M1, AP3S1, AP4S1, AP5S1, APEX1, APH1B, APLP2, APOBR, APOL1, APOL2, APOL3, APOL4, APOL5, APOL6, ARAF, ARB2A, ARF3, ARF4, ARFGAP3, ARFRP1, ARHGAP12, ARHGAP17,
ARHGAP26, ARHGAP45, ARHGEF1, ARHGEF15, ARHGEF3, ARHGEF39, ARHGEF5, ARHGEF6, ARID3A, ARID5B, ARL2, ARL4A, ARL5A, ARL6IP1, ARL8A, ARL8B, ARMC1, ARMC8, ARMCX2, ARMH4, ARPC1B, ARPC5L, ARPP19, ARRDC3, ARRDC4,
ASAP2, ASB1, ASCC1, ASDURF, ASF1A, ASMTL, ASTE1, ATAD1, ATAD3B, ATF4, ATF5, ATG10, ATG16L1, ATG4B, ATG4C, ATG5, ATG7, ATG9B, ATIC, ATOH8, ATOSA, ATOSB, ATP13A3, ATP1A2, ATP1A4,
ATP1B3, ATP4A, ATP5F1B, ATP5F1C, ATP6V0A1, ATP6V0A2, ATP6V0E1, ATP6V0E2, ATP6V1D, ATRAID, ATRIP, AUNIP, AURKC, AUTS2, AVEN, B3GALT1, B3GAT3, B3GNT2, B3GNT3, B4GALT1, B4GALT7, BABAM1, BAG3, BAIAP2, BAIAP2L1,
BATF2, BAZ2A, BBS2, BCAM, BCAT2, BCKDHB, BCKDK, BCL2A1, BCL6B, BCL7B, BCO2, BET1, BIN2, BLOC1S4, BLOC1S6, BLTP3B, BLVRA, BMAL2, BMF, BMP1, BMP4, BMP7, BMPER, BMPR1A, BNIPL,
BRAF, BRAT1, BRCC3, BRD4, BRD9, BRF2, BRIP1, BRMS1L, BRWD1, BSDC1, BSPRY, BTN2A1, BTN3A2, BUB1B, BUB3, BZW2, C1D, C1QL1, C1QTNF6, C5AR2, CA4, CA5A, CAAP1, CAB39L, CALCA,
CALCR, CALCRL, CALHM4, CALHM5, CALM1, CALM2, CALM3, CALML4, CALR, CAMKK2, CAMSAP1, CAMTA2, CAND1, CANX, CAPN1, CAPN15, CAPN2, CAPN6, CAPZA1, CARHSP1, CASKIN2, CASP4, CASP5, CASS4, CATSPERB,
CAVIN1, CBR1, CBR3, CBR4, CBX3, CBX5, CC2D1B, CCAR1, CCAR2, CCDC102A, CCDC120, CCDC136, CCDC184, CCDC22, CCDC47, CCDC80, CCDC82, CCDC91, CCDC93, CCDC97, CCKBR, CCL11, CCN2, CCN3, CCNB1,
CCNB1IP1, CCNB3, CCND1, CCND2, CCND3, CCNDBP1, CCNE1, CCNL2, CCPG1, CCR7, CCSAP, CCSER2, CCZ1B, CD109, CD163L1, CD209, CD274, CD300LG, CD34, CD36, CD63, CD69, CDC14A, CDC23, CDC34,
CDC37, CDC42, CDC5L, CDCA3, CDCA7, CDCP1, CDH5, CDIPT, CDK11B, CDK13, CDK16, CDK2, CDK5RAP3, CDK7, CDKAL1, CDKN1C, CDON, CDYL, CEACAM19, CEBPA, CEBPB, CEBPD, CEBPG, CENPC, CENPN,
CENPO, CENPX, CEP128, CEP135, CEP20, CEP250, CEP290, CEP57, CEP63, CEP72, CEP85, CERT1, CES1, CETN2, CFAP298, CFAP410, CFDP1, CFL2, CFLAR, CGB3, CGB5, CGB8, CGNL1, CHAMP1, CHCHD1,
CHCHD7, CHD7, CHEK2, CHFR, CHGA, CHID1, CHMP1A, CHPT1, CHRAC1, CHST1, CHST2, CHST3, CHSY3, CHTF18, CHTF8, CHTOP, CHURC1-FNTB, CIAPIN1, CIRBP, CISH, CKAP4, CLCF1, CLCN2, CLCN7, CLDN14,
CLDN6, CLDN7, CLEC1A, CLEC3B, CLEC4M, CLIC5, CLINT1, CLK3, CLMN, CLN3, CLN5, CLOCK, CLPP, CMA1, CMAS, CMBL, CMKLR1, CMKLR2, CMTM3, CMTM7, CMTR2, CNBP, CNKSR1, CNN1, CNN2,
CNN3, CNNM2, CNNM4, CNOT12, CNOT4, CNOT7, CNPY4, CNTN2, CNTRL, COBL, COBLL1, COG3, COG4, COL14A1, COL15A1, COL16A1, COL18A1, COL1A2, COL23A1, COL3A1, COL4A1, COL4A2, COL4A5, COL5A1, COL5A2,
COL5A3, COL6A1, COL6A2, COL6A3, COL7A1, COLEC10, COLEC12, COMMD10, COMMD8, COMT, COPG1, COPS2, COPS4, COPS5, COPS6, COPS7A, COPZ1, COQ10B, COQ7, COQ8B, CORO1B, CORO2A, CORO6, COTL1, COX15,
COX4I1, COX4I2, COX7A2L, CPAMD8, CPM, CPNE2, CPOX, CPPED1, CPQ, CPVL, CRABP2, CRACR2B, CRAT, CREB3L2, CREB5, CREBZF, CREG1, CREM, CRH, CRISP3, CRK, CRNKL1, CRTAP, CRYBA2, CRYBG1,
CSE1L, CSF1, CSF1R, CSF2RA, CSF3R, CSGALNACT1, CSH1, CSH2, CSHL1, CSNK1A1, CSNK1D, CSNK1E, CSRP1, CSRP2, CST3, CSTB, CSTF2T, CSTF3, CTAG2, CTBP2, CTBS, CTCF, CTDP1, CTDSP1, CTNNB1,
CTNS, CTPS2, CTSA, CTSB, CTSS, CTTN, CTTNBP2, CUL5, CUTA, CUX1, CWC22, CWF19L1, CXCL9, CXCR1, CXCR2, CXXC1, CXXC5, CYB561A3, CYB5B, CYB5D1, CYB5R2, CYB5R3, CYBRD1, CYFIP1, CYP11A1,
CYP19A1, CYP1A1, CYP4B1, CYP4F12, CYP4V2, CYP7A1, CYREN, CYRIA, CYRIB, CYSLTR2, CYTH3, D2HGDH, DAAM1, DAB2, DACT1, DACT2, DAG1, DAGLB, DAPK1, DAXX, DBNDD2, DCAF13, DCD, DCLRE1B, DCP1A,
DCPS, DCTN2, DCXR, DDA1, DDAH2, DDB1, DDB2, DDC, DDHD2, DDR1, DDTL, DDX18, DDX19A, DDX20, DDX28, DDX41, DDX54, DDX56, DEDD, DEFB4A, DEFB4B, DEGS1, DENND1A, DENND2D, DENND4C,
DENND5A, DEPDC1, DEPDC1B, DEPDC5, DEPP1, DERL3, DET1, DGCR2, DGKE, DHCR24, DHDDS, DHPS, DHRS12, DHRS4, DHX15, DHX30, DHX32, DHX34, DHX38, DIDO1, DIMT1, DIO2, DIO3, DIP2A, DISP1,
DLAT, DLK1, DLL4, DLX3, DLX4, DLX5, DMAP1, DMD, DMTF1, DMXL1, DNAH1, DNAJA1, DNAJA2, DNAJA3, DNAJB1, DNAJB11, DNAJB14, DNAJB6, DNAJC10, DNAJC11, DNAJC13, DNAJC4, DNASE1, DNMT3L, DNPEP,
DOCK1, DOP1B, DPCD, DPH7, DPM1, DPP3, DPP4, DPP8, DPP9, DQX1, DRAM1, DRC9, DSC3, DSCC1, DST, DSTYK, DTNBP1, DUS3L, DUS4L, DUSP12, DUSP18, DUSP5, DUSP9, DYDC2, DYNC1H1,
DYNC1LI2, DYNC2H1, DYNLRB1, DYNLT3, DYNLT4, DYRK2, DYSF, E2F5, EBAG9, ECD, ECE1, ECHDC2, ECHDC3, ECHS1, ECI1, ECI2, ECSCR, EDARADD, EDC3, EDEM2, EDEM3, EDN1, EDN3, EDNRA, EDNRB,
EEF1G, EFCAB14, EFEMP2, EFHD1, EFL1, EFNB1, EGFL6, EGFL7, EGFLAM, EGFR, EHBP1, EHD2, EHD4, EHHADH, EIF1AX, EIF2AK1, EIF2AK2, EIF2D, EIF2S1, EIF2S2, EIF3B, EIF3C, EIF3D, EIF3G, EIF3K,
EIF4A3, EIF4E, EIF4EBP1, EIF4EBP2, EIF4ENIF1, EIF4G1, EIF5AL1, EIF6, ELOA, ELOB, ELOVL6, ELP2, ELP5, ELSPBP1, EMB, EMC1, EMC4, EMC6, EMC8, EMCN, EMD, EME1, EML2, EMSY, ENAH,
ENDOD1, ENDOU, ENG, ENKD1, ENO1, ENO2, ENOPH1, ENOSF1, ENPEP, ENPP1, ENSA, ENTPD1, ENTPD6, EOGT, EPC1, EPC2, EPCAM, EPG5, EPHA1, EPHX2, EPM2AIP1, EPN2, EPN3, EPOR, EPRS1,
EPS8, EPS8L1, EPS8L2, EPX, EPYC, ERBB3, ERC2, ERCC3, ERCC6L2, ERI2, ERLEC1, ERLN, ERMARD, ERRFI1, ERVFRD-1, ERVW-1, ESAM, ESM1, ESR1, ESRP1, ESRP2, ESRRG, ETS2, EVA1A, EVI5L,
EWSR1, EXOC2, EXOC3L2, EXOC7, EXOSC10, EXOSC2, EXPH5, EXT1, EZR, F5, FAABTP, FADD, FAH, FAM120A, FAM120B, FAM124B, FAM162A, FAM171B, FAM174B, FAM20A, FAM220A, FAM3B, FAM47E-STBD1, FAM50A, FAM53C,
FAR2, FARP1, FARP2, FASTKD2, FASTKD3, FAU, FAXDC2, FBL, FBLIM1, FBLN5, FBN1, FBN2, FBXL3, FBXL8, FBXO25, FBXO27, FBXO3, FBXO31, FBXO33, FBXO5, FBXW5, FBXW7, FCGR2B, FCGR3B, FCGRT,
FCHO2, FCN3, FCRLB, FDX1, FECH, FEM1B, FEM1C, FERMT2, FGD5, FGD6, FGF13, FGF22, FGF3, FGF5, FGF8, FGFR1, FGFR2, FGGY, FHL2, FIBIN, FIBP, FIP1L1, FKBP1A, FKBP2, FKBP4,
FLAD1, FLII, FLNB, FLT1, FLT4, FLVCR2, FLYWCH1, FMO5, FMOD, FMR1, FN1, FN3KRP, FNBP1, FNDC3A, FNDC3B, FNTA, FOLR2, FOXB1, FOXK1, FOXN2, FOXO1, FOXO3, FOXRED1, FOXRED2, FPGS,
FPR3, FRAS1, FRAT2, FRMD3, FRMD6, FRS2, FRS3, FRZB, FSTL1, FSTL3, FTL, FTSJ3, FUBP3, FUCA1, FUCA2, FYN, FYTTD1, FZD6, FZR1, G2E3, G3BP1, G3BP2, GAA, GABARAPL1, GAK,
GAL3ST4, GALC, GALK2, GALNS, GALNT10, GALNT11, GALNT15, GALNT18, GAN, GANC, GAPDH, GAPVD1, GAR1, GATA2, GATA3, GBA1, GBP1, GBP4, GCGR, GCM1, GCNT1, GCNT2, GCSH, GDAP2, GDF15,
GDF5, GDI2, GDPD3, GET4, GFER, GFM1, GFUS, GGT1, GGT5, GGTLC2, GH2, GHR, GHRL, GIGYF1, GIMAP4, GIMAP5, GIMAP6, GINS4, GJA4, GJA5, GJA9, GJB1, GJB3, GJB7, GLB1,
GLIPR2, GLIS1, GLMN, GLMP, GLP1R, GLS2, GLTP, GLYAT, GLYR1, GM2A, GMPPB, GMPR, GMPR2, GMPS, GNA12, GNAQ, GNB2, GNB4, GNGT1, GNLY, GNMT, GOLGA2, GOLGA3, GOLGA4, GOLGA8B,
GOLPH3, GOLPH3L, GON7, GORASP1, GP1BA, GP1BB, GPAA1, GPANK1, GPATCH2L, GPBAR1, GPCPD1, GPD1L, GPER1, GPR137, GPR157, GPR183, GPR20, GPR31, GPR34, GPR82, GPR87, GPRC5B, GPRC5C, GPS1, GPX3,
GRAMD1C, GRAMD2B, GRB2, GREB1L, GRHL1, GRHL2, GRID1, GRIK3, GRPEL1, GRPEL2, GSK3B, GSKIP, GSR, GSTA3, GSTO1, GSTZ1, GTF2F2, GTF2H4, GTF2IRD1, GTF2IRD2B, GTF3C3, GTF3C4, GTSE1, GUCA2A, GUCA2B,
GUCD1, GUCY1A1, GUCY2C, GULP1, GUSB, GXYLT1, GYG1, H1-0, H1-1, H2AC12, H2AX, H2BC13, H3-4, H4C15, HAAO, HACE1, HACL2, HAPLN1, HAUS8, HBG1, HBG2, HBS1L, HDAC6, HDDC2, HDLBP,
HEATR5A, HEBP2, HECA, HECTD4, HEMK1, HERC6, HERPUD1, HERPUD2, HEY1, HGS, HGSNAT, HIC2, HIF1A, HIGD1B, HLCS, HM13, HMG20B, HMGA1, HMGB2, HMGCS1, HMGN4, HMGXB3, HMOX2, HNRNPA0, HNRNPAB,
HNRNPC, HNRNPD, HNRNPDL, HNRNPF, HNRNPH3, HNRNPLL, HNRNPM, HNRNPR, HNRNPU, HNRNPUL1, HOMER2, HOOK1, HOOK2, HOXA7, HOXB2, HOXB3, HOXB4, HOXB6, HOXB8, HOXB9, HPGD, HPGDS, HPS1, HPS3, HPS5,
HPSE, HS2ST1, HS3ST3B1, HS3ST5, HS6ST2, HSD11B2, HSD17B1, HSD17B12, HSD17B7, HSD3B1, HSH2D, HSP90AA1, HSPA12B, HSPA4, HSPA8, HSPBAP1, HSPBP1, HTR1B, HTR1D, HTR2C, HTR7, HTRA1, HTRA4, HUWE1, HYAL2,
HYCC1, HYPK, IARS2, ICA1L, ICAM4, ID1, IDH1, IDH3B, IDH3G, IDO1, IER3, IFFO1, IFI30, IFI6, IFNA2, IFRD2, IFT43, IFT74, IGBP1, IGDCC3, IGF1R, IGFBP1, IGFBP2, IGFBP4, IGFBP5,
IGFBP6, IKBKG, IL10RA, IL17RA, IL1R1, IL1RAP, IL2, IL22RA2, IL33R, IL36B, IL36RN, IL37, IL6ST, ILF3, ILK, ILRUN, IMP4, IMPDH2, ING4, ING5, INMT, INO80E, INPP5A, INPP5B, INPP5F,
INSIG1, INSL4, INSR, INTS14, INTS5, INTS6, IPO13, IPO4, IPO9, IQGAP1, IQSEC1, IRAG1, IRAK1, IRF1, IRF6, IRX4, ISM2, ITCH, ITGA5, ITGB1, ITGB3, ITGB3BP, ITGB6, ITGB8, ITGBL1,
ITLN1, ITPKC, ITPRID2, ITSN1, JAG1, JAM2, JHY, JPT1, JUP, KANK2, KANK3, KANK4, KANSL2, KANSL3, KARS1, KAT14, KAT5, KBTBD8, KCNE5, KCNH8, KCNIP2, KCNJ11, KCNJ6, KCNJ8, KCNK5,
KCNMA1, KCNN4, KCNQ5, KCTD14, KCTD21, KCTD3, KDELR1, KDELR2, KDF1, KDM4A, KDR, KDSR, KHNYN, KIAA0319L, KIAA0586, KIF15, KIF1B, KIF20B, KIF5B, KIFAP3, KIFC3, KIR2DL3, KISS1, KIT, KLC3,
KLF10, KLF11, KLF4, KLF5, KLF6, KLF7, KLHDC2, KLHL25, KLHL27, KLHL29, KLHL5, KLRD1, KMT2A, KMT2B, KMT2C, KMT5B, KRT18, KRT19, KRT23, KRT7, KRT8, KRTAP1-5, KRTAP26-1, KYAT3, L1TD1,
L2HGDH, L3MBTL2, L3MBTL3, LACTB, LAD1, LAMA2, LAMA5, LAMB4, LAMC2, LAMC3, LAMP1, LAMP2, LAMTOR2, LAMTOR3, LARP1, LARP4, LARP6, LAS1L, LBHD1, LCMT1, LDHA, LDLR, LEFTY2, LEP, LEPROTL1,
LGALS1, LGALS13, LGALS14, LGALSL, LGMN, LGR5, LHX2, LHX4, LIFR, LILRB4, LIMA1, LIMD2, LIMK1, LIMK2, LIMS2, LIN28A, LIN7C, LIPF, LIPG, LMAN1, LMBRD1, LMNB1, LNPEP, LNX1, LOC124905743,
LOXL1, LOXL2, LOXL4, LPAR6, LPCAT4, LPL, LRIF1, LRIG1, LRP8, LRPAP1, LRPPRC, LRRC1, LRRC28, LRRC32, LRRC40, LRRC8D, LRRC8E, LSG1, LSM14A, LSM2, LSM5, LSR, LTK, LTN1, LTV1,
LUC7L3, LUM, LVRN, LYPD3, LYPD5, LYPLA2, LYPLAL1, MACROH2A1, MADCAM1, MAEL, MAF, MAFF, MAFK, MAGEA11, MAGEA12, MAGED1, MAGED2, MAGEL2, MAGT1, MAN1A2, MAN1B1, MAN2B1, MANSC1, MAOA, MAP2K5,
MAP2K6, MAP3K3, MAP4K2, MAPK11, MAPK14, MAPK6, MAPK7, MAPKAPK5, MARCHF7, MASP1, MASTL, MAT2B, MAVS, MBD5, MBIP, MBNL3, MBTPS1, MC5R, MCL1, MCM10, MCM5, MCM7, MCMBP, MCOLN1, MCOLN3,
MCTP2, MEAK7, MECP2, MECR, MED10, MED13L, MED14, MED15, MED23, MED4, MED6, MEF2A, MEF2B, MEFV, MEIS1, MEN1, MESD, MEST, METAP1, METAP2, METTL13, METTL3, METTL5, MEX3D, MFAP3,
MFAP4, MFF, MFSD2A, MFSD2B, MFSD8, MGMT, MIA, MIB1, MID1IP1, MIDN, MIGA1, MIGA2, MINDY1, MINDY3, MIS18BP1, MKLN1, MKNK1, MKRN1, MLF2, MLH1, MLST8, MMADHC, MMP11, MMP12, MMP14,
MMP15, MMP16, MMP26, MMP7, MMRN2, MNAT1, MNS1, MNT, MNX1, MOB1A, MOCOS, MOCS1, MOGAT2, MORC3, MORF4L2, MORN3, MORN4, MOSPD1, MOV10, MPC1, MPG, MPHOSPH10, MPHOSPH8, MPV17L2, MRC1,
MRFAP1L1, MRGPRF, MROH1, MRPL13, MRPL30, MRPL34, MRPL37, MRPL42, MRPL52, MRRF, MS4A4A, MS4A7, MS4A8, MSANTD4, MSH6, MSI2, MSLN, MSN, MSTO1, MT1X, MTAP, MTERF1, MTERF4, MTG1, MTMR10,
MTO1, MTUS1, MTX1, MUC15, MUC20, MUC5AC, MUC5B, MVD, MXD1, MXRA5, MYADM, MYADML2, MYB, MYBBP1A, MYC, MYCBP, MYCL, MYEF2, MYH14, MYH9, MYL12A, MYL12B, MYL6, MYL9, MYLIP,
MYLK, MYO19, MYO1A, MYO9A, MYO9B, MYOF, MYORG, NAA40, NAAA, NAB2, NAF1, NAGA, NAGK, NAIF1, NANOS3, NANS, NAPRT, NAPSA, NASP, NAV2, NBEAL2, NCAPD3, NCAPG, NCAPH, NCAPH2,
NCBP1, NCCRP1, NCF1, NCK2, NCKIPSD, NCOA2, NCOA4, NCOA7, NCSTN, NDE1, NDOR1, NDRG1, NDRG3, NDST1, NDUFA10, NDUFA13, NDUFA5, NDUFAB1, NDUFAF1, NDUFAF7, NDUFS2, NEBL, NECAB3, NECAP2, NECTIN3,
NECTIN4, NEDD9, NEK2, NEK3, NEK6, NELFA, NEMF, NEMP1, NES, NF1, NFE2L3, NFIL3, NFKBIZ, NFX1, NGDN, NGLY1, NGRN, NHERF1, NHERF2, NHLRC3, NHP2, NID1, NID2, NIFK, NIPAL1,
NIPAL3, NIPSNAP3B, NKAP, NKD2, NKIRAS1, NLE1, NLRP2, NLRP4, NLRX1, NMI, NMNAT1, NMRK1, NMUR2, NNAT, NOA1, NOB1, NOC2L, NOD1, NOG, NOL10, NOL11, NOP9, NOSIP, NOSTRIN, NOTCH2NLB,
NOTCH4, NOTUM, NPAT, NPC1, NPM1, NPR1, NPS, NPY4R2, NR1D1, NR1H2, NR1H3, NR2C2AP, NR3C1, NRDC, NRF1, NRK, NRM, NRSN2, NRXN3, NSD3, NSFL1C, NSUN2, NSUN4, NT5C2, NT5C3A,
NT5DC3, NT5E, NTHL1, NUCB1, NUCKS1, NUDCD3, NUDT14, NUDT15, NUDT21, NUDT4, NUDT5, NUDT8, NUMB, NUP133, NUP214, NUP58, NUP88, NUSAP1, NXF1, NXT1, NYNRIN, OAT, OBI1, OCM, ODAPH,
ODF2L, ODR4, OGFOD2, OGFOD3, OGFR, OLAH, OLFML1, OLR1, OPHN1, OR7A17, ORC4, ORMDL1, ORMDL3, OSBP, OSBP2, OSBPL6, OSCP1, OSGEP, OSMR, OTOGL, OTUD6B, OTULINL, OVOL1, OVOL2, OXGR1,
OXLD1, OXSM, P2RX1, P2RX2, P2RY1, P2RY13, P2RY2, P2RY6, P4HA3, PABIR2, PABPC4, PAF1, PAGE4, PAICS, PAIP1, PAIP2, PAK4, PALLD, PALM2AKAP2, PAMR1, PAPOLA, PAPOLG, PAPPA, PAPPA2, PAQR8,
PARD3, PARD6B, PARD6G, PARN, PARP2, PAX4, PAXBP1, PBLD, PCCA, PCCB, PCDH12, PCDHB11, PCGF2, PCID2, PCK2, PCLO, PCMTD2, PCNA, PCOLCE, PCSK2, PCSK6, PCYOX1, PDCD6, PDCD6IP, PDE12,
PDE4D, PDE4DIP, PDE5A, PDE6D, PDE8A, PDF, PDGFRA, PDIA3, PDIA6, PDLIM1, PDLIM2, PDLIM5, PDXDC1, PDXP, PEBP1, PECR, PELI1, PEMT, PEPD, PERP, PEX14, PEX19, PFDN5, PFKFB3, PFKFB4,
PFKP, PFN1, PGA3, PGA4, PGA5, PGAP2, PGAP3, PGC, PGF, PGGT1B, PGK1, PGM1, PGM2L1, PGM3, PHACTR2, PHC2, PHF1, PHF10, PHKG2, PHLDA2, PHLDA3, PHLDB1, PHLPP1, PHLPP2, PHYKPL,
PI3, PI4K2B, PICALM, PIGG, PIGH, PIGT, PIK3R1, PIK3R2, PIKFYVE, PIP4K2A, PIP4K2C, PIR, PITRM1, PITX1, PITX2, PJA2, PKIB, PKN1, PKN2, PKP2, PKP3, PLA2R1, PLAC8, PLAC9, PLAGL1,
PLAT, PLAUR, PLBD1, PLCB1, PLCB2, PLCL2, PLCXD1, PLEC, PLEKHA5, PLEKHA7, PLEKHA8, PLEKHF1, PLEKHH1, PLEKHH2, PLGRKT, PLIN2, PLIN3, PLIN4, PLK1, PLK3, PLOD1, PLOD2, PLPBP, PLPP3, PLPP7,
PLPPR3, PLRG1, PLS3, PLSCR1, PLSCR3, PLTP, PLXNA2, PMEL, PMEPA1, PMM2, PNCK, PNISR, PNKD, PNN, PNO1, PNPLA8, PODNL1, POF1B, POGK, POGLUT1, POGLUT3, POGZ, POLD3, POLDIP2, POLDIP3,
POLI, POLL, POLM, POLR1E, POLR2F, POLR2H, POLR2J2, POLR2K, POLR3B, POMGNT1, POMGNT2, POMP, POP7, POT1, POTEF, POU1F1, POU2F3, POU4F1, PPAN-P2RY11, PPARD, PPARG, PPDPF, PPHLN1, PPID, PPIH,
PPIL3, PPM1F, PPM1G, PPOX, PPP1CA, PPP1CB, PPP1CC, PPP1R13L, PPP1R16A, PPP2CA, PPP2R1A, PPP2R3B, PPP2R3C, PPP2R5C, PPP3CA, PPP4C, PPP4R1, PPP4R3A, PPP4R3B, PPP6R2, PPP6R3, PPRC1, PPY, PRDM16, PRELID1,
PRELID3B, PRKAG2, PRKAR2A, PRKD1, PRKD2, PRKDC, PRKG1, PRKRA, PRLR, PRMT6, PRMT7, PRPF18, PRPF38A, PRPF38B, PRPF39, PRPF40A, PRPH2, PRR11, PRR13, PRR16, PRR19, PRRC2A, PRRC2C, PRRG1, PRRG4,
PRSS23, PRSS36, PRSS8, PRXL2A, PSAT1, PSD4, PSG11, PSG2, PSG3, PSG5, PSG6, PSG8, PSG9, PSMA1, PSMB2, PSMB3, PSMD1, PSMD10, PSMD6, PSME2, PSME3, PSPC1, PTAFR, PTBP1, PTCD1,
PTGDR2, PTGER2, PTGER3, PTGFR, PTGIR, PTGS2, PTK2, PTK7, PTN, PTP4A2, PTPN1, PTPN11, PTPN6, PTPN9, PTPRA, PTPRB, PTPRC, PTPRD, PTPRE, PTPRG, PTRH1, PTRH2, PUM1, PUM2, PUS3,
PVR, PWWP2B, PWWP3A, PXDN, PYCR1, PYGL, PZP, QARS1, QKI, QPRT, QRICH1, QRSL1, QSOX1, RAB11FIP1, RAB12, RAB13, RAB14, RAB15, RAB17, RAB1A, RAB1B, RAB21, RAB29, RAB3GAP1, RAB5A,
RAB6A, RAB7A, RABAC1, RACGAP1, RAD18, RAD51, RAD54B, RAD54L2, RAG2, RAI14, RALGDS, RANBP10, RANBP6, RAP1B, RAP2B, RAP2C, RAPGEF1, RARB, RARG, RARS2, RASSF7, RBBP8NL, RBCK1, RBFA, RBFOX2,
RBL2, RBM10, RBM12, RBM22, RBM23, RBM3, RBM33, RBM41, RBM5, RBM7, RBPJ, RBPMS, RBX1, RCAN2, RCAN3, RDH11, RDH13, RECQL, RECQL4, REEP3, RELL1, RELL2, REPS1, RESF1, REV1,
REXO2, RFC2, RFC3, RFK, RFT1, RGMB, RGS19, RGS2, RHBDF1, RHCG, RHOBTB1, RHOD, RHOT1, RHOT2, RHPN2, RIC1, RIOK2, RIPK1, RIPOR1, RIPOR2, RMP64, RNASE1, RNASE11, RNASE3, RNASE6,
RNASEH1, RNASEH2A, RNASEL, RND3, RNF111, RNF113A, RNF126, RNF13, RNF135, RNF138, RNF144B, RNF146, RNF149, RNF17, RNF170, RNF181, RNF19A, RNF20, RNF214, RNF216, RNF25, RNF31, RNF44, RNLS, RNPEP,
ROBO1, RORA, RPAIN, RPE, RPL14, RPL15, RPL22, RPL30, RPL32, RPL35A, RPL6, RPL7A, RPL8, RPL9, RPLP1, RPN2, RPRD1A, RPRD2, RPS10, RPS11, RPS12, RPS13, RPS14, RPS15, RPS15A,
RPS16, RPS17, RPS18, RPS19, RPS2, RPS20, RPS21, RPS23, RPS24, RPS25, RPS26, RPS27A, RPS28, RPS29, RPS3, RPS3A, RPS4X, RPS4Y1, RPS5, RPS6, RPS6KA3, RPS6KB1, RPS7, RPS8, RPS9,
RPTOR, RRAD, RRM1, RRM2B, RSAD1, RSBN1, RSBN1L, RSL1D1, RSPO3, RTF2, RTN4, RUSC1, RUVBL1, RXFP1, S100A11, S100A6, S100P, S1PR1, S1PR3, SACK1D, SACK1H, SAE1, SAMD4A, SAMHD1, SAP30BP,
SAR1B, SARS1, SART1, SASH1, SAYSD1, SBF2, SBNO1, SCAMP3, SCARA3, SCARB2, SCARF1, SCCPDH, SCD, SCFD1, SCGB1D1, SCIN, SCN1B, SCN3A, SCNN1A, SCNN1G, SCO1, SCO2, SCOC, SDC1, SDC4,
SDCCAG8, SDHA, SDR39U1, SDR9C7, SDSL, SEC13, SEC16A, SEC16B, SEC23B, SEC31A, SEC61A1, SEL1L3, SELE, SELENOW, SELPLG, SEMA3F, SEMA4A, SEMA7A, SENP1, SENP5, SENP7, SENP8, SEPHS1, SEPTIN6, SERAC1,
SERBP1, SERINC3, SERPINA1, SERPINB13, SERPINB2, SERPINB6, SERPINB8, SERPINB9, SERPINE1, SESN1, SETD3, SETD5, SFSWAP, SFTPD, SFXN4, SGCB, SGCD, SGPP1, SH2D3A, SH2D3C, SH3BGRL2, SH3BP4, SH3BP5, SH3D19, SH3GLB1,
SHB, SHCBP1, SHFL, SHISA5, SHTN1, SIDT2, SIGLEC6, SIL1, SINHCAF, SIRPA, SIRPB1, SIRPG, SIRT7, SKIL, SLC11A2, SLC12A6, SLC12A9, SLC13A3, SLC15A3, SLC16A10, SLC16A4, SLC16A5, SLC17A5, SLC19A1, SLC19A2,
SLC19A3, SLC1A1, SLC1A4, SLC20A2, SLC22A11, SLC23A1, SLC25A2, SLC25A24, SLC25A26, SLC25A3, SLC25A32, SLC25A36, SLC25A37, SLC25A46, SLC25A5, SLC26A11, SLC26A2, SLC27A1, SLC27A2, SLC29A1, SLC29A2, SLC29A3, SLC2A11, SLC2A4RG, SLC30A2,
SLC30A5, SLC30A7, SLC31A2, SLC35A3, SLC35B2, SLC35C1, SLC35D2, SLC35E3, SLC35F6, SLC36A1, SLC38A1, SLC38A9, SLC39A1, SLC39A3, SLC39A8, SLC39A9, SLC3A2, SLC40A1, SLC41A2, SLC43A2, SLC44A2, SLC49A4, SLC4A9, SLC52A1, SLC52A2,
SLC52A3, SLC5A3, SLC5A6, SLC67A1, SLC68A1, SLC6A15, SLC6A4, SLC6A6, SLC7A1, SLC7A11, SLC7A4, SLC7A5, SLC7A7, SLC7A8, SLC8A1, SLC9A1, SLC9A7, SLC9A8, SLFN5, SLPI, SLURP1, SLX1A, SLX1B, SMAD1, SMAD2,
SMAD3, SMAD4, SMAD6, SMAD7, SMIM29, SMN1, SMN2, SMOC2, SMOX, SMPDL3A, SNAP23, SNAP47, SNF8, SNRNP200, SNRNP40, SNRNP48, SNRNP70, SNRPD2, SNRPG, SNX1, SNX12, SNX13, SNX14, SNX17, SNX18,
SNX2, SNX27, SNX4, SNX5, SOAT1, SOCS3, SOCS4, SOCS5, SOD1, SON, SORBS1, SORBS3, SOS1, SOS2, SOX10, SOX13, SOX15, SP100, SP140, SP6, SP7, SPARC, SPATS2L, SPG7, SPHK2,
SPIN2B, SPINT1, SPINT2, SPINT4, SPON1, SPON2, SPOP, SPPL2A, SPRR1B, SPRY4, SPRYD4, SPSB2, SPTLC1, SPTLC3, SQSTM1, SRD5A2, SREBF1, SRFBP1, SRP54, SRPRA, SRPX, SRPX2, SRRM2, SRSF1, SRSF10,
SRSF2, SRSF3, SRSF6, SRSF7, SRSF8, SSB, SSBP3, SSR1, SSR4, SSU72, SSUH2, SSX1, SSX2, SSX2B, ST3GAL1, ST3GAL3, ST3GAL4, ST3GAL5, ST3GAL6, ST6GAL1, ST6GALNAC3, STAP2, STARD3, STARD7, STARD8,
STAT1, STAT3, STAU1, STAU2, STEAP3, STIM1, STK17A, STK17B, STK26, STK38, STON1, STOX1, STRADB, STRBP, STRIP1, STS, STT3B, STX11, STX16, STX4, STYX, SUCLA2, SUCLG2, SUDS3, SULT1A1,
SULT1A3, SULT1A4, SULT2B1, SUMF1, SUMF2, SUMO1, SUPT4H1, SUPT6H, SUSD1, SUSD6, SVEP1, SWSAP1, SYCP2L, SYDE1, SYNCRIP, SYNE1, SYNGAP1, SYNJ1, SYNJ2BP, SYNM, SYT8, SYTL5, TAAR1, TAC3, TAC4,
TACC2, TACO1, TACR1, TACR3, TACSTD2, TAF10, TAF6, TAF9, TAGLN2, TANK, TAOK1, TAOK3, TAPBPL, TBC1D10B, TBC1D19, TBC1D20, TBC1D23, TBC1D3I, TBC1D4, TBK1, TBXA2R, TCAF1, TCEA1, TCEA2, TCEAL1,
TCEAL4, TCF15, TCF21, TCL1B, TCP11L1, TDP1, TDP2, TDRD3, TEAD2, TECPR1, TEDC1, TEK, TELO2, TENT5B, TES, TET2, TEX22, TEX261, TEX46, TFB2M, TFCP2L1, TFDP2, TFG, TFPI2, TFRC,
TGFB3, TGFBR1, TGFBR2, TGFBR3, TGIF1, TGIF2, TGM1, TGM2, TGOLN2, THBS1, THEM6, THOC2, THOC3, THOC5, THOP1, THPO, THRB, THSD1, THSD4, THTPA, THUMPD3, TIGD5, TIMELESS, TIMM13, TIMM17B,
TIMM9, TIMP2, TIMP3, TINAGL1, TINF2, TIRAP, TLCD1, TLE2, TLE5, TLL1, TLL2, TLN1, TLR3, TLR4, TLR6, TLR7, TLR8, TLR9, TM2D2, TM2D3, TM7SF3, TMA16, TMBIM1, TMBIM4, TMBIM6,
TMC5, TMCO1, TMED3, TMED5, TMED7, TMEM100, TMEM106B, TMEM109, TMEM11, TMEM115, TMEM117, TMEM128, TMEM132A, TMEM139, TMEM140, TMEM144, TMEM14B, TMEM14C, TMEM154, TMEM168, TMEM176B, TMEM177, TMEM178A, TMEM182, TMEM184C,
TMEM192, TMEM205, TMEM25, TMEM258, TMEM33, TMEM39B, TMEM40, TMEM41A, TMEM43, TMEM45B, TMEM59, TMEM74B, TMEM80, TMEM86B, TMEM87A, TMEM88, TMIGD2, TMLHE, TMPRSS13, TMT1A, TMUB1, TNFAIP2, TNFAIP8, TNFRSF11B, TNFRSF12A,
TNFRSF1A, TNFRSF21, TNFRSF25, TNFRSF8, TNFSF10, TNFSF13B, TNFSF15, TNFSF18, TNIK, TNKS2, TNS4, TOLLIP, TOPORS, TOR2A, TOX4, TP63, TPBG, TPCN1, TPD52L2, TPGS1, TPM1, TPM4, TPST2, TPT1, TRA2B,
TRAM2, TRAPPC13, TRAPPC3, TREML2, TRERF1, TRHR, TRIM11, TRIM16, TRIM2, TRIM25, TRIM40, TRIM43, TRIM51, TRIM52, TRIM56, TRIM58, TRIM6-TRIM34, TRIM62, TRIML1, TRIML2, TRIR, TRMT10B, TRMT13, TRMT2B, TRMT61A,
TRMT61B, TRMU, TRPC6, TRPM7, TRPV6, TRUB2, TSC2, TSEN2, TSG101, TSKU, TSPAN14, TSPO, TSPYL2, TTC1, TTC14, TTC23, TTC3, TTC39A, TTC7B, TTC8, TTLL12, TTLL4, TTYH1, TUBB, TUFM,
TUFT1, TUSC2, TUT7, TWF1, TWF2, TWIST1, TXLNA, TXLNG, TXN2, TXNDC11, TXNDC17, TXNRD1, TXNRD2, TYMS, TYW1, UBA1, UBA2, UBA3, UBA52, UBAC2, UBASH3A, UBASH3B, UBC, UBE2B, UBE2D3,
UBE2H, UBE2I, UBE2J2, UBE2K, UBE2M, UBE2N, UBE2Q2, UBE2W, UBE3C, UBN1, UBP1, UBQLN2, UBR1, UBR5, UBTF, UBXN1, UBXN2A, UCKL1, UCN, UCP2, UEVLD, UFSP2, UGDH, UNC119B, UNC45A,
UNC50, UNC93B1, UNG, UNKL, UPK3B, UPP1, UQCC3, UQCRC1, UQCRH, URB1, URM1, USB1, USP14, USP15, USP2, USP24, USP25, USP27X, USP30, USP32, USP36, USP4, USP42, USP46, USP48,
UTP15, UTP4, UXS1, UXT, VAMP1, VAMP7, VASN, VCAM1, VCAN, VGF, VGLL1, VGLL4, VIM, VIT, VPS11, VPS13A, VPS16, VPS18, VPS26B, VPS33B, VPS35, VPS39, VPS53, VPS54, VPS72,
VPS8, VSIG4, VWA1, VWA2, VWF, WASHC3, WASHC4, WBP11, WBP2, WDFY2, WDR1, WDR11, WDR33, WDR41, WDR55, WDR5B, WDR70, WDR73, WDR75, WFDC1, WIPF2, WIPI2, WNT10A, WNT10B, WNT16,
WNT2, WNT4, WNT5A, WNT6, WT1, WTAP, WWC1, WWOX, WWP2, WWTR1, XAF1, XBP1, XCL1, XCL2, XKRX, XPA, XPO1, XPO5, XPOT, XRCC3, XRCC6, XXYLT1, YAP1, YBX3, YEATS2,
YIF1A, YIF1B, YME1L1, YRDC, YTHDF1, YTHDF2, YWHAE, YWHAQ, YWHAZ, YY1AP1, ZBTB1, ZBTB17, ZBTB18, ZBTB21, ZBTB41, ZBTB6, ZC3H11A, ZC3H14, ZC3H15, ZC3H7A, ZCCHC17, ZDBF2, ZDHHC13, ZDHHC16, ZDHHC18,
ZDHHC24, ZFAT, ZFP42, ZG16B, ZGPAT, ZGRF1, ZKSCAN3, ZMYM4, ZNF114, ZNF117, ZNF134, ZNF160, ZNF184, ZNF19, ZNF205, ZNF213, ZNF22, ZNF235, ZNF256, ZNF26, ZNF281, ZNF292, ZNF3, ZNF346, ZNF35,
ZNF350, ZNF354C, ZNF358, ZNF367, ZNF395, ZNF415, ZNF420, ZNF430, ZNF432, ZNF444, ZNF446, ZNF449, ZNF462, ZNF48, ZNF500, ZNF513, ZNF529, ZNF530, ZNF544, ZNF549, ZNF551, ZNF559, ZNF565, ZNF569, ZNF581,
ZNF585B, ZNF607, ZNF613, ZNF614, ZNF625, ZNF629, ZNF654, ZNF655, ZNF668, ZNF682, ZNF7, ZNF703, ZNF71, ZNF740, ZNF746, ZNF76, ZNF765, ZNF770, ZNF775, ZNF8, ZNF823, ZNF83, ZNF839, ZNF84, ZNF85,
ZNF91, ZNFX1, ZRANB1, ZSCAN22, ZSCAN23, ZSCAN32, ZSCAN4, ZSWIM8, ZXDA, ZXDC, ZYG11B, ZYX, ZZZ3

Set: PLACENTA
